# all-trans retinoic acid 4-hydrolase activity

Organism: Mus musculus
Source: Gene Ontology annotations
Aspect: molecular function
Evidence codes: IEA electronic annotation

Catalysis of the reaction: all-trans-retinoate + O2 + reduced [NADPH--hemoprotein reductase] = all-trans-(4S)-hydroxyretinoate + H+ + H2O + oxidized [NADPH--hemoprotein reductase].

Genes annotated directly (1):
- Cyp26a1 (cytochrome P450, family 26, subfamily a, polypeptide 1): enables, IEA

Identifier: GO:0062182
Parent terms: is a retinoic acid 4-hydroxylase activity
